Organism: Drosophila melanogaster
Source: FlyEnrichr library GO Biological Process 2018
Set type: genes annotated to a Gene Ontology biological process

Genes (46):
aPKC, ds, l(2)gl, LIMK1, Vang, Patj, scrib, msn, hep, Tom, sdt, fz, nmo, Jra, shg, ft, shi, stan, dsh, in, sqh, fy, Rab23, Wnt4, tsr,
tow, otk, bsk, fj, dgo, kay, dachs, Delta, otk2, puc, dlt, zip, baz, dlg1, mwh, kermit, flr, pk, Dlish, par-6, Rok

Gene list: morphogenesis of a polarized epithelium (GO:0001738)
